Otud5
Mus musculus, miEAA, NPInter mature

microRNAs (10):
- mmu-miR-125a-3p
- mmu-miR-199a-3p
- mmu-miR-199b-3p
- mmu-miR-223-3p
- mmu-miR-26b-3p
- mmu-miR-27a-3p
- mmu-miR-27b-3p
- mmu-miR-370-3p
- mmu-miR-431-3p
- mmu-miR-683
